decreased thyrotroph cell number
Mus musculus, Mouse Genome Informatics, Mammalian Phenotype annotations of single-gene genotypes

reduced number of an anterior pituitary cell that produces thyroid-stimulating hormone

Identifier: MP:0008338
Synonyms: decreased pituitary TSH-producing cell number; decreased pituitary TSH-secreting cell number; decreased thymotrope number; decreased thyreotroph number; decreased thyrotrope number; decreased TSH cell number
Parent terms: is a abnormal thyrotroph morphology
Child terms with annotated genes: absent thyrotrophs (2)

Genes whose perturbation gives this phenotype (6):
- Pitx1 (paired-like homeodomain transcription factor 1): Pitx1<tm1Rsd>/Pitx1<tm1Rsd> PMID:10049363
- Pitx2 (paired-like homeodomain transcription factor 2): Pitx2<tm1Sac>/Pitx2<tm1Sac> PMID:11807026
- Pou1f1 (POU domain, class 1, transcription factor 1): Pou1f1<dw>/Pou1f1<dw> PMID:13819893
- Prop1 (paired like homeodomain factor 1): Prop1<df>/Prop1<df> PMID:14173795
- Smpd3 (sphingomyelin phosphodiesterase 3, neutral): Smpd3<tm1Wst>/Smpd3<tm1Wst> PMID:15764706
- Wnt4 (WNT family member 4): Wnt4<tm1Amc>/Wnt4<tm1Amc> PMID:9620855

Further genes annotated to more specific terms (2):
Lhx3 Insm1
